Organism: Homo sapiens
Source: Gene Ontology annotations
Aspect: biological process
Evidence codes: IEA electronic annotation; IMP mutant phenotype; ISS sequence or structural similarity

Genes annotated directly (4):
- JAGN1 (jagunal vesicle mediated transporter 1): involved in, IMP PMID:25129144
- LEF1 (lymphoid enhancer binding factor 1): involved in, IMP PMID:17063141
- BAP1 (BRCA1 associated deubiquitinase 1): involved in, IEA
- LBR (lamin B receptor): involved in, ISS; IEA

GO term: neutrophil differentiation
The process in which a myeloid precursor cell acquires the specialized features of a neutrophil.
Identifier: GO:0030223
Synonyms: neutrophil cell differentiation; neutrophil granulocyte differentiation; neutrophil granulocytopoiesis
Parent terms: is a granulocyte differentiation
